Organism: Bos taurus
Source: Gene Ontology annotations
Aspect: biological process
Evidence codes: IBA biological aspect of ancestor; IEA electronic annotation

Genes annotated directly (3):
- ST6GALNAC4 (ST6 N-acetylgalactosaminide alpha-2,6-sialyltransferase 4): involved in, IBA
- ST6GALNAC5 (ST6 N-acetylgalactosaminide alpha-2,6-sialyltransferase 5): involved in, IBA
- ST6GALNAC6 (ST6 N-acetylgalactosaminide alpha-2,6-sialyltransferase 6): involved in, IBA

Genes annotated directly: involved in, IEA (7):
- ST8SIA6 (ST8 alpha-N-acetyl-neuraminide alpha-2,8-sialyltransferase 6)
- ST3GAL1 (ST3 beta-galactoside alpha-2,3-sialyltransferase 1)
- ST8SIA4 (ST8 alpha-N-acetyl-neuraminide alpha-2,8-sialyltransferase 4)
- ST8SIA2 (ST8 alpha-N-acetyl-neuraminide alpha-2,8-sialyltransferase 2)
- ST3GAL2 (ST3 beta-galactoside alpha-2,3-sialyltransferase 2)
- B4GALT6 (beta-1,4-galactosyltransferase 6)
- ST8SIA3 (ST8 alpha-N-acetyl-neuraminide alpha-2,8-sialyltransferase 3)

GO term: ganglioside biosynthetic process
The chemical reactions and pathways resulting in the formation of gangliosides that begins with the synthesis of a tetrasaccharide core Gal-beta-1,3-GalNAc-beta-1,4-Gal-beta-1,4-Glc-ceramide. This core can be further elongated with the sequential addition of various carbohydrate units including the addition of one or more sialic acid residues.
Identifier: GO:0001574
Synonyms: ganglio-series glycosphingolipid biosynthesis; ganglioside anabolism; ganglioside biosynthesis; ganglioside formation; ganglioside synthesis
Parent terms: is a ganglioside metabolic process; is a glycosphingolipid biosynthetic process; is a ceramide biosynthetic process
